# RNA polymerase II transcription regulator complex (GO:0090575)

Organism: Homo sapiens
Source: miEAA, GO Annotations indirect mature

microRNAs (1663):
hsa-let-7a-2-3p, hsa-let-7a-3p, hsa-let-7a-5p, hsa-let-7b-3p, hsa-let-7b-5p, hsa-let-7c-3p, hsa-let-7c-5p, hsa-let-7d-5p, hsa-let-7e-5p, hsa-let-7f-1-3p, hsa-let-7f-2-3p, hsa-let-7f-5p, hsa-let-7g-3p, hsa-let-7g-5p, hsa-let-7i-5p, hsa-miR-1-3p, hsa-miR-100-3p, hsa-miR-100-5p, hsa-miR-101-3p, hsa-miR-101-5p, hsa-miR-103a-2-5p, hsa-miR-103a-3p, hsa-miR-103b, hsa-miR-105-5p, hsa-miR-106a-3p,
hsa-miR-106a-5p, hsa-miR-106b-3p, hsa-miR-106b-5p, hsa-miR-107, hsa-miR-10a-5p, hsa-miR-10b-3p, hsa-miR-10b-5p, hsa-miR-1178-3p, hsa-miR-1178-5p, hsa-miR-1179, hsa-miR-1180-5p, hsa-miR-1181, hsa-miR-1182, hsa-miR-1183, hsa-miR-1184, hsa-miR-1185-1-3p, hsa-miR-1185-2-3p, hsa-miR-1185-5p, hsa-miR-1193, hsa-miR-1197, hsa-miR-1206, hsa-miR-1207-3p, hsa-miR-1207-5p, hsa-miR-122-5p, hsa-miR-1224-3p,
hsa-miR-1224-5p, hsa-miR-1226-3p, hsa-miR-1226-5p, hsa-miR-1228-3p, hsa-miR-1229-3p, hsa-miR-122b-5p, hsa-miR-1233-3p, hsa-miR-1233-5p, hsa-miR-1234-3p, hsa-miR-1236-3p, hsa-miR-1237-3p, hsa-miR-1237-5p, hsa-miR-1238-3p, hsa-miR-1238-5p, hsa-miR-124-3p, hsa-miR-124-5p, hsa-miR-1245a, hsa-miR-1245b-3p, hsa-miR-1246, hsa-miR-1247-3p, hsa-miR-1248, hsa-miR-1249-5p, hsa-miR-1250-3p, hsa-miR-1252-3p, hsa-miR-1252-5p,
hsa-miR-1257, hsa-miR-1258, hsa-miR-125a-3p, hsa-miR-125a-5p, hsa-miR-125b-2-3p, hsa-miR-125b-5p, hsa-miR-126-3p, hsa-miR-1260a, hsa-miR-1260b, hsa-miR-1262, hsa-miR-1263, hsa-miR-1266-5p, hsa-miR-1268a, hsa-miR-1268b, hsa-miR-1269a, hsa-miR-1269b, hsa-miR-127-3p, hsa-miR-1270, hsa-miR-1273h-3p, hsa-miR-1273h-5p, hsa-miR-1275, hsa-miR-1276, hsa-miR-1277-5p, hsa-miR-128-1-5p, hsa-miR-128-2-5p,
hsa-miR-128-3p, hsa-miR-1281, hsa-miR-1283, hsa-miR-1285-3p, hsa-miR-1286, hsa-miR-1288-3p, hsa-miR-1288-5p, hsa-miR-1289, hsa-miR-129-1-3p, hsa-miR-129-2-3p, hsa-miR-129-5p, hsa-miR-1292-3p, hsa-miR-1292-5p, hsa-miR-1293, hsa-miR-1294, hsa-miR-1295b-5p, hsa-miR-1296-3p, hsa-miR-1296-5p, hsa-miR-1297, hsa-miR-1299, hsa-miR-1301-3p, hsa-miR-1304-3p, hsa-miR-1304-5p, hsa-miR-1306-5p, hsa-miR-130a-3p,
hsa-miR-130b-3p, hsa-miR-130b-5p, hsa-miR-132-3p, hsa-miR-132-5p, hsa-miR-1321, hsa-miR-1322, hsa-miR-1324, hsa-miR-133a-3p, hsa-miR-133a-5p, hsa-miR-133b, hsa-miR-134-3p, hsa-miR-134-5p, hsa-miR-1343-3p, hsa-miR-1343-5p, hsa-miR-135a-3p, hsa-miR-135a-5p, hsa-miR-135b-3p, hsa-miR-135b-5p, hsa-miR-136-5p, hsa-miR-137-3p, hsa-miR-138-1-3p, hsa-miR-138-2-3p, hsa-miR-138-5p, hsa-miR-139-3p, hsa-miR-139-5p,
hsa-miR-140-3p, hsa-miR-140-5p, hsa-miR-141-3p, hsa-miR-141-5p, hsa-miR-142-3p, hsa-miR-142-5p, hsa-miR-143-3p, hsa-miR-143-5p, hsa-miR-144-3p, hsa-miR-144-5p, hsa-miR-145-5p, hsa-miR-1468-3p, hsa-miR-146a-3p, hsa-miR-146a-5p, hsa-miR-1470, hsa-miR-147a, hsa-miR-148a-3p, hsa-miR-148a-5p, hsa-miR-148b-3p, hsa-miR-149-3p, hsa-miR-149-5p, hsa-miR-150-3p, hsa-miR-150-5p, hsa-miR-151a-3p, hsa-miR-151a-5p,
hsa-miR-152-3p, hsa-miR-153-3p, hsa-miR-153-5p, hsa-miR-1537-5p, hsa-miR-1538, hsa-miR-1539, hsa-miR-154-5p, hsa-miR-155-5p, hsa-miR-1587, hsa-miR-15a-5p, hsa-miR-15b-3p, hsa-miR-15b-5p, hsa-miR-16-1-3p, hsa-miR-16-5p, hsa-miR-17-5p, hsa-miR-181a-5p, hsa-miR-181b-5p, hsa-miR-182-3p, hsa-miR-182-5p, hsa-miR-1825, hsa-miR-1827, hsa-miR-183-3p, hsa-miR-183-5p, hsa-miR-185-3p, hsa-miR-185-5p,
hsa-miR-186-5p, hsa-miR-187-5p, hsa-miR-188-3p, hsa-miR-18a-3p, hsa-miR-18a-5p, hsa-miR-18b-5p, hsa-miR-1908-5p, hsa-miR-1909-3p, hsa-miR-1909-5p, hsa-miR-190a-3p, hsa-miR-191-5p, hsa-miR-1910-3p, hsa-miR-1912-3p, hsa-miR-1913, hsa-miR-1914-3p, hsa-miR-1914-5p, hsa-miR-1915-3p, hsa-miR-1915-5p, hsa-miR-192-5p, hsa-miR-193a-3p, hsa-miR-193a-5p, hsa-miR-193b-3p, hsa-miR-194-3p, hsa-miR-195-5p, hsa-miR-196a-3p,
hsa-miR-196a-5p, hsa-miR-196b-5p, hsa-miR-197-3p, hsa-miR-197-5p, hsa-miR-1972, hsa-miR-1976, hsa-miR-198, hsa-miR-199a-3p, hsa-miR-199a-5p, hsa-miR-199b-3p, hsa-miR-199b-5p, hsa-miR-19a-3p, hsa-miR-19a-5p, hsa-miR-19b-1-5p, hsa-miR-19b-2-5p, hsa-miR-19b-3p, hsa-miR-200a-3p, hsa-miR-200a-5p, hsa-miR-200b-3p, hsa-miR-200b-5p, hsa-miR-200c-3p, hsa-miR-200c-5p, hsa-miR-202-3p, hsa-miR-203a-3p, hsa-miR-203a-5p,
hsa-miR-203b-3p, hsa-miR-203b-5p, hsa-miR-204-3p, hsa-miR-204-5p, hsa-miR-205-3p, hsa-miR-205-5p, hsa-miR-2053, hsa-miR-206, hsa-miR-208a-5p, hsa-miR-208b-5p, hsa-miR-20a-3p, hsa-miR-20a-5p, hsa-miR-20b-5p, hsa-miR-21-3p, hsa-miR-21-5p, hsa-miR-210-3p, hsa-miR-210-5p, hsa-miR-211-3p, hsa-miR-211-5p, hsa-miR-2110, hsa-miR-2113, hsa-miR-2115-3p, hsa-miR-2116-3p, hsa-miR-2116-5p, hsa-miR-212-3p,
hsa-miR-212-5p, hsa-miR-214-3p, hsa-miR-214-5p, hsa-miR-215-3p, hsa-miR-215-5p, hsa-miR-216a-3p, hsa-miR-216b-3p, hsa-miR-216b-5p, hsa-miR-217-5p, hsa-miR-218-2-3p, hsa-miR-218-5p, hsa-miR-219b-3p, hsa-miR-22-3p, hsa-miR-22-5p, hsa-miR-221-3p, hsa-miR-221-5p, hsa-miR-222-3p, hsa-miR-222-5p, hsa-miR-223-3p, hsa-miR-223-5p, hsa-miR-224-3p, hsa-miR-2277-5p, hsa-miR-2355-3p, hsa-miR-2355-5p, hsa-miR-23a-3p,
hsa-miR-23a-5p, hsa-miR-23b-3p, hsa-miR-23b-5p, hsa-miR-24-3p, hsa-miR-2467-3p, hsa-miR-25-3p, hsa-miR-25-5p, hsa-miR-2681-3p, hsa-miR-2681-5p, hsa-miR-2682-3p, hsa-miR-2682-5p, hsa-miR-26a-1-3p, hsa-miR-26a-5p, hsa-miR-26b-5p, hsa-miR-27a-3p, hsa-miR-27a-5p, hsa-miR-27b-3p, hsa-miR-28-3p, hsa-miR-28-5p, hsa-miR-2861, hsa-miR-2909, hsa-miR-296-3p, hsa-miR-296-5p, hsa-miR-297, hsa-miR-298,
hsa-miR-299-3p, hsa-miR-299-5p, hsa-miR-29a-3p, hsa-miR-29a-5p, hsa-miR-29b-1-5p, hsa-miR-29b-2-5p, hsa-miR-29b-3p, hsa-miR-29c-3p, hsa-miR-300, hsa-miR-301a-3p, hsa-miR-301a-5p, hsa-miR-301b-3p, hsa-miR-301b-5p, hsa-miR-302a-3p, hsa-miR-302a-5p, hsa-miR-302b-3p, hsa-miR-302b-5p, hsa-miR-302c-3p, hsa-miR-302c-5p, hsa-miR-302d-3p, hsa-miR-302d-5p, hsa-miR-302e, hsa-miR-302f, hsa-miR-3064-3p, hsa-miR-3064-5p,
hsa-miR-3065-3p, hsa-miR-3065-5p, hsa-miR-3074-3p, hsa-miR-3074-5p, hsa-miR-30a-3p, hsa-miR-30a-5p, hsa-miR-30b-3p, hsa-miR-30b-5p, hsa-miR-30c-1-3p, hsa-miR-30c-2-3p, hsa-miR-30c-5p, hsa-miR-30d-5p, hsa-miR-30e-3p, hsa-miR-30e-5p, hsa-miR-31-3p, hsa-miR-31-5p, hsa-miR-3116, hsa-miR-3117-3p, hsa-miR-3120-3p, hsa-miR-3120-5p, hsa-miR-3121-3p, hsa-miR-3121-5p, hsa-miR-3122, hsa-miR-3123, hsa-miR-3125,
hsa-miR-3127-3p, hsa-miR-3128, hsa-miR-3129-5p, hsa-miR-3130-5p, hsa-miR-3132, hsa-miR-3134, hsa-miR-3135a, hsa-miR-3135b, hsa-miR-3137, hsa-miR-3138, hsa-miR-3140-3p, hsa-miR-3140-5p, hsa-miR-3141, hsa-miR-3143, hsa-miR-3144-3p, hsa-miR-3144-5p, hsa-miR-3145-5p, hsa-miR-3148, hsa-miR-3150a-3p, hsa-miR-3150b-3p, hsa-miR-3151-3p, hsa-miR-3151-5p, hsa-miR-3152-3p, hsa-miR-3152-5p, hsa-miR-3153,
hsa-miR-3156-3p, hsa-miR-3156-5p, hsa-miR-3157-3p, hsa-miR-3158-3p, hsa-miR-3158-5p, hsa-miR-3160-3p, hsa-miR-3161, hsa-miR-3163, hsa-miR-3165, hsa-miR-3169, hsa-miR-3170, hsa-miR-3171, hsa-miR-3173-3p, hsa-miR-3173-5p, hsa-miR-3175, hsa-miR-3177-5p, hsa-miR-3178, hsa-miR-3179, hsa-miR-3180, hsa-miR-3180-3p, hsa-miR-3180-5p, hsa-miR-3184-5p, hsa-miR-3185, hsa-miR-3187-5p, hsa-miR-3188,
hsa-miR-3189-5p, hsa-miR-3190-3p, hsa-miR-3190-5p, hsa-miR-3191-3p, hsa-miR-3193, hsa-miR-3194-3p, hsa-miR-3195, hsa-miR-3196, hsa-miR-3199, hsa-miR-32-3p, hsa-miR-32-5p, hsa-miR-3201, hsa-miR-3202, hsa-miR-320a-3p, hsa-miR-320b, hsa-miR-320c, hsa-miR-320d, hsa-miR-320e, hsa-miR-323a-3p, hsa-miR-323a-5p, hsa-miR-323b-3p, hsa-miR-324-3p, hsa-miR-324-5p, hsa-miR-326, hsa-miR-328-3p,
hsa-miR-328-5p, hsa-miR-329-3p, hsa-miR-329-5p, hsa-miR-330-3p, hsa-miR-330-5p, hsa-miR-331-3p, hsa-miR-331-5p, hsa-miR-335-3p, hsa-miR-335-5p, hsa-miR-337-3p, hsa-miR-338-3p, hsa-miR-33a-3p, hsa-miR-33a-5p, hsa-miR-33b-3p, hsa-miR-33b-5p, hsa-miR-340-3p, hsa-miR-340-5p, hsa-miR-342-3p, hsa-miR-342-5p, hsa-miR-345-5p, hsa-miR-346, hsa-miR-34a-3p, hsa-miR-34a-5p, hsa-miR-34b-3p, hsa-miR-34b-5p,
hsa-miR-34c-5p, hsa-miR-3529-3p, hsa-miR-3606-3p, hsa-miR-3609, hsa-miR-361-3p, hsa-miR-361-5p, hsa-miR-3611, hsa-miR-3612, hsa-miR-3613-3p, hsa-miR-3614-3p, hsa-miR-3616-3p, hsa-miR-3616-5p, hsa-miR-362-3p, hsa-miR-3620-3p, hsa-miR-3620-5p, hsa-miR-3621, hsa-miR-3622a-3p, hsa-miR-3622a-5p, hsa-miR-3622b-3p, hsa-miR-3622b-5p, hsa-miR-363-3p, hsa-miR-363-5p, hsa-miR-3646, hsa-miR-3649, hsa-miR-3650,
hsa-miR-3652, hsa-miR-3657, hsa-miR-3659, hsa-miR-365a-3p, hsa-miR-365a-5p, hsa-miR-365b-5p, hsa-miR-3661, hsa-miR-3662, hsa-miR-3664-3p, hsa-miR-3664-5p, hsa-miR-3665, hsa-miR-3666, hsa-miR-3667-3p, hsa-miR-3668, hsa-miR-367-3p, hsa-miR-3671, hsa-miR-3675-5p, hsa-miR-3678-3p, hsa-miR-3679-3p, hsa-miR-3679-5p, hsa-miR-3680-3p, hsa-miR-3680-5p, hsa-miR-3681-3p, hsa-miR-3685, hsa-miR-3686,
hsa-miR-3688-3p, hsa-miR-3688-5p, hsa-miR-3689a-3p, hsa-miR-3689a-5p, hsa-miR-3689b-3p, hsa-miR-3689b-5p, hsa-miR-3689c, hsa-miR-3689d, hsa-miR-3689e, hsa-miR-3689f, hsa-miR-369-3p, hsa-miR-3691-3p, hsa-miR-3692-3p, hsa-miR-3692-5p, hsa-miR-370-3p, hsa-miR-370-5p, hsa-miR-3714, hsa-miR-371a-5p, hsa-miR-371b-3p, hsa-miR-371b-5p, hsa-miR-372-3p, hsa-miR-372-5p, hsa-miR-373-3p, hsa-miR-373-5p, hsa-miR-374a-3p,
hsa-miR-374a-5p, hsa-miR-374b-5p, hsa-miR-374c-3p, hsa-miR-374c-5p, hsa-miR-375-3p, hsa-miR-376a-2-5p, hsa-miR-376a-3p, hsa-miR-376a-5p, hsa-miR-376b-3p, hsa-miR-376c-3p, hsa-miR-377-3p, hsa-miR-377-5p, hsa-miR-378a-3p, hsa-miR-378g, hsa-miR-379-3p, hsa-miR-380-3p, hsa-miR-381-3p, hsa-miR-382-3p, hsa-miR-383-3p, hsa-miR-383-5p, hsa-miR-384, hsa-miR-3909, hsa-miR-3911, hsa-miR-3912-5p, hsa-miR-3913-5p,
hsa-miR-3915, hsa-miR-3916, hsa-miR-3919, hsa-miR-3921, hsa-miR-3924, hsa-miR-3925-3p, hsa-miR-3925-5p, hsa-miR-3926, hsa-miR-3927-3p, hsa-miR-3928-3p, hsa-miR-3929, hsa-miR-3934-3p, hsa-miR-3934-5p, hsa-miR-3935, hsa-miR-3936, hsa-miR-3940-3p, hsa-miR-3940-5p, hsa-miR-3941, hsa-miR-3942-3p, hsa-miR-3942-5p, hsa-miR-3944-5p, hsa-miR-3960, hsa-miR-3973, hsa-miR-410-3p, hsa-miR-410-5p,
hsa-miR-411-3p, hsa-miR-412-3p, hsa-miR-421, hsa-miR-423-3p, hsa-miR-423-5p, hsa-miR-424-5p, hsa-miR-425-5p, hsa-miR-4251, hsa-miR-4252, hsa-miR-4254, hsa-miR-4255, hsa-miR-4257, hsa-miR-4258, hsa-miR-4259, hsa-miR-4263, hsa-miR-4264, hsa-miR-4266, hsa-miR-4267, hsa-miR-4270, hsa-miR-4271, hsa-miR-4272, hsa-miR-4277, hsa-miR-4278, hsa-miR-4279, hsa-miR-4280,
hsa-miR-4281, hsa-miR-4282, hsa-miR-4283, hsa-miR-4284, hsa-miR-4286, hsa-miR-4287, hsa-miR-4288, hsa-miR-4289, hsa-miR-429, hsa-miR-4291, hsa-miR-4295, hsa-miR-4297, hsa-miR-4300, hsa-miR-4301, hsa-miR-4302, hsa-miR-4306, hsa-miR-431-5p, hsa-miR-4310, hsa-miR-4311, hsa-miR-4314, hsa-miR-4316, hsa-miR-4320, hsa-miR-4323, hsa-miR-4324, hsa-miR-4325,
hsa-miR-4326, hsa-miR-4327, hsa-miR-4328, hsa-miR-433-3p, hsa-miR-4418, hsa-miR-4423-3p, hsa-miR-4423-5p, hsa-miR-4425, hsa-miR-4426, hsa-miR-4428, hsa-miR-4429, hsa-miR-4430, hsa-miR-4431, hsa-miR-4432, hsa-miR-4433a-3p, hsa-miR-4433a-5p, hsa-miR-4433b-3p, hsa-miR-4433b-5p, hsa-miR-4434, hsa-miR-4436a, hsa-miR-4436b-3p, hsa-miR-4436b-5p, hsa-miR-4438, hsa-miR-4441, hsa-miR-4445-5p,
hsa-miR-4446-3p, hsa-miR-4446-5p, hsa-miR-4447, hsa-miR-4450, hsa-miR-4451, hsa-miR-4452, hsa-miR-4453, hsa-miR-4455, hsa-miR-4457, hsa-miR-4458, hsa-miR-4460, hsa-miR-4463, hsa-miR-4464, hsa-miR-4465, hsa-miR-4466, hsa-miR-4467, hsa-miR-4468, hsa-miR-4469, hsa-miR-4470, hsa-miR-4471, hsa-miR-4472, hsa-miR-4475, hsa-miR-4476, hsa-miR-4477a, hsa-miR-4477b,
hsa-miR-4478, hsa-miR-4480, hsa-miR-4481, hsa-miR-4482-5p, hsa-miR-4483, hsa-miR-4485-5p, hsa-miR-4486, hsa-miR-4487, hsa-miR-4488, hsa-miR-4490, hsa-miR-4492, hsa-miR-4493, hsa-miR-4495, hsa-miR-4496, hsa-miR-4498, hsa-miR-4499, hsa-miR-449a, hsa-miR-449b-5p, hsa-miR-449c-5p, hsa-miR-4500, hsa-miR-4501, hsa-miR-4505, hsa-miR-4506, hsa-miR-4507, hsa-miR-4509,
hsa-miR-450a-1-3p, hsa-miR-450a-2-3p, hsa-miR-450a-5p, hsa-miR-450b-5p, hsa-miR-4510, hsa-miR-4512, hsa-miR-4513, hsa-miR-4514, hsa-miR-4515, hsa-miR-4516, hsa-miR-4517, hsa-miR-4518, hsa-miR-451b, hsa-miR-452-5p, hsa-miR-4521, hsa-miR-4522, hsa-miR-4524a-3p, hsa-miR-4524b-3p, hsa-miR-4525, hsa-miR-4528, hsa-miR-4529-3p, hsa-miR-4529-5p, hsa-miR-4530, hsa-miR-4531, hsa-miR-4533,
hsa-miR-4534, hsa-miR-4537, hsa-miR-4538, hsa-miR-4539, hsa-miR-454-3p, hsa-miR-455-3p, hsa-miR-4632-3p, hsa-miR-4632-5p, hsa-miR-4633-3p, hsa-miR-4635, hsa-miR-4639-3p, hsa-miR-4639-5p, hsa-miR-4640-3p, hsa-miR-4640-5p, hsa-miR-4641, hsa-miR-4642, hsa-miR-4643, hsa-miR-4644, hsa-miR-4645-3p, hsa-miR-4645-5p, hsa-miR-4646-3p, hsa-miR-4646-5p, hsa-miR-4647, hsa-miR-4648, hsa-miR-4649-3p,
hsa-miR-4650-3p, hsa-miR-4650-5p, hsa-miR-4651, hsa-miR-4652-5p, hsa-miR-4653-5p, hsa-miR-4654, hsa-miR-4655-5p, hsa-miR-4656, hsa-miR-4658, hsa-miR-4659a-3p, hsa-miR-4659a-5p, hsa-miR-4659b-3p, hsa-miR-4659b-5p, hsa-miR-466, hsa-miR-4660, hsa-miR-4662a-5p, hsa-miR-4662b, hsa-miR-4664-5p, hsa-miR-4665-5p, hsa-miR-4666a-3p, hsa-miR-4666a-5p, hsa-miR-4666b, hsa-miR-4667-3p, hsa-miR-4667-5p, hsa-miR-4668-3p,
hsa-miR-4668-5p, hsa-miR-4669, hsa-miR-4670-3p, hsa-miR-4673, hsa-miR-4675, hsa-miR-4677-3p, hsa-miR-4677-5p, hsa-miR-4678, hsa-miR-4679, hsa-miR-4680-3p, hsa-miR-4683, hsa-miR-4684-5p, hsa-miR-4685-3p, hsa-miR-4685-5p, hsa-miR-4686, hsa-miR-4688, hsa-miR-4690-3p, hsa-miR-4691-5p, hsa-miR-4692, hsa-miR-4693-3p, hsa-miR-4693-5p, hsa-miR-4694-3p, hsa-miR-4695-3p, hsa-miR-4695-5p, hsa-miR-4696,
hsa-miR-4697-3p, hsa-miR-4697-5p, hsa-miR-4698, hsa-miR-4699-3p, hsa-miR-4700-3p, hsa-miR-4700-5p, hsa-miR-4701-3p, hsa-miR-4701-5p, hsa-miR-4703-3p, hsa-miR-4703-5p, hsa-miR-4706, hsa-miR-4707-3p, hsa-miR-4707-5p, hsa-miR-4709-3p, hsa-miR-4709-5p, hsa-miR-4711-3p, hsa-miR-4713-5p, hsa-miR-4715-3p, hsa-miR-4715-5p, hsa-miR-4716-3p, hsa-miR-4716-5p, hsa-miR-4717-3p, hsa-miR-4717-5p, hsa-miR-4719, hsa-miR-4720-3p,
hsa-miR-4720-5p, hsa-miR-4722-3p, hsa-miR-4722-5p, hsa-miR-4723-5p, hsa-miR-4724-3p, hsa-miR-4724-5p, hsa-miR-4725-3p, hsa-miR-4726-3p, hsa-miR-4726-5p, hsa-miR-4727-3p, hsa-miR-4728-5p, hsa-miR-4729, hsa-miR-4731-3p, hsa-miR-4731-5p, hsa-miR-4732-3p, hsa-miR-4732-5p, hsa-miR-4733-3p, hsa-miR-4733-5p, hsa-miR-4734, hsa-miR-4735-3p, hsa-miR-4735-5p, hsa-miR-4736, hsa-miR-4738-3p, hsa-miR-4739, hsa-miR-4740-5p,
hsa-miR-4741, hsa-miR-4742-3p, hsa-miR-4743-3p, hsa-miR-4743-5p, hsa-miR-4744, hsa-miR-4745-3p, hsa-miR-4745-5p, hsa-miR-4746-3p, hsa-miR-4747-3p, hsa-miR-4747-5p, hsa-miR-4748, hsa-miR-4749-3p, hsa-miR-4749-5p, hsa-miR-4751, hsa-miR-4753-3p, hsa-miR-4753-5p, hsa-miR-4755-3p, hsa-miR-4755-5p, hsa-miR-4756-3p, hsa-miR-4756-5p, hsa-miR-4757-5p, hsa-miR-4758-3p, hsa-miR-4758-5p, hsa-miR-4759, hsa-miR-4760-3p,
hsa-miR-4760-5p, hsa-miR-4761-5p, hsa-miR-4762-5p, hsa-miR-4763-3p, hsa-miR-4763-5p, hsa-miR-4766-5p, hsa-miR-4767, hsa-miR-4768-3p, hsa-miR-4768-5p, hsa-miR-4769-3p, hsa-miR-4769-5p, hsa-miR-4770, hsa-miR-4773, hsa-miR-4774-5p, hsa-miR-4775, hsa-miR-4778-3p, hsa-miR-4778-5p, hsa-miR-4779, hsa-miR-4780, hsa-miR-4781-3p, hsa-miR-4783-5p, hsa-miR-4784, hsa-miR-4786-5p, hsa-miR-4789-3p, hsa-miR-4789-5p,
hsa-miR-4790-3p, hsa-miR-4791, hsa-miR-4793-3p, hsa-miR-4793-5p, hsa-miR-4794, hsa-miR-4795-3p, hsa-miR-4795-5p, hsa-miR-4797-3p, hsa-miR-4797-5p, hsa-miR-4798-3p, hsa-miR-4799-3p, hsa-miR-4799-5p, hsa-miR-4800-5p, hsa-miR-4801, hsa-miR-4802-5p, hsa-miR-4804-3p, hsa-miR-483-3p, hsa-miR-484, hsa-miR-485-3p, hsa-miR-485-5p, hsa-miR-486-3p, hsa-miR-486-5p, hsa-miR-487a-5p, hsa-miR-487b-5p, hsa-miR-488-5p,
hsa-miR-489-3p, hsa-miR-490-3p, hsa-miR-490-5p, hsa-miR-491-3p, hsa-miR-491-5p, hsa-miR-492, hsa-miR-493-3p, hsa-miR-493-5p, hsa-miR-494-3p, hsa-miR-496, hsa-miR-497-3p, hsa-miR-497-5p, hsa-miR-498-5p, hsa-miR-4999-3p, hsa-miR-499a-3p, hsa-miR-499b-3p, hsa-miR-499b-5p, hsa-miR-5000-3p, hsa-miR-5000-5p, hsa-miR-5001-3p, hsa-miR-5001-5p, hsa-miR-5002-3p, hsa-miR-5002-5p, hsa-miR-5003-3p, hsa-miR-5003-5p,
hsa-miR-5004-3p, hsa-miR-5006-3p, hsa-miR-5008-3p, hsa-miR-5008-5p, hsa-miR-5009-3p, hsa-miR-5009-5p, hsa-miR-500a-5p, hsa-miR-500b-3p, hsa-miR-501-5p, hsa-miR-5010-3p, hsa-miR-5010-5p, hsa-miR-5011-3p, hsa-miR-5011-5p, hsa-miR-502-5p, hsa-miR-503-5p, hsa-miR-504-3p, hsa-miR-504-5p, hsa-miR-5047, hsa-miR-505-3p, hsa-miR-505-5p, hsa-miR-506-3p, hsa-miR-507, hsa-miR-508-5p, hsa-miR-5087, hsa-miR-5088-3p,
hsa-miR-5088-5p, hsa-miR-5089-3p, hsa-miR-5089-5p, hsa-miR-509-3-5p, hsa-miR-509-5p, hsa-miR-5093, hsa-miR-5094, hsa-miR-510-5p, hsa-miR-5100, hsa-miR-511-3p, hsa-miR-511-5p, hsa-miR-512-3p, hsa-miR-512-5p, hsa-miR-513a-3p, hsa-miR-513a-5p, hsa-miR-513b-3p, hsa-miR-513b-5p, hsa-miR-513c-3p, hsa-miR-513c-5p, hsa-miR-514b-5p, hsa-miR-515-3p, hsa-miR-515-5p, hsa-miR-5186, hsa-miR-5187-5p, hsa-miR-5189-3p,
hsa-miR-5189-5p, hsa-miR-518a-5p, hsa-miR-5192, hsa-miR-5193, hsa-miR-5194, hsa-miR-5196-3p, hsa-miR-5196-5p, hsa-miR-5197-5p, hsa-miR-519a-3p, hsa-miR-519b-3p, hsa-miR-519c-3p, hsa-miR-519d-3p, hsa-miR-519d-5p, hsa-miR-519e-3p, hsa-miR-519e-5p, hsa-miR-520a-3p, hsa-miR-520a-5p, hsa-miR-520b-3p, hsa-miR-520c-3p, hsa-miR-520d-3p, hsa-miR-520d-5p, hsa-miR-520e-3p, hsa-miR-520f-3p, hsa-miR-520f-5p, hsa-miR-520g-3p,
hsa-miR-520h, hsa-miR-522-3p, hsa-miR-524-5p, hsa-miR-525-5p, hsa-miR-526b-3p, hsa-miR-526b-5p, hsa-miR-527, hsa-miR-532-3p, hsa-miR-539-5p, hsa-miR-541-3p, hsa-miR-542-3p, hsa-miR-543, hsa-miR-544a, hsa-miR-545-5p, hsa-miR-548a-5p, hsa-miR-548aa, hsa-miR-548ab, hsa-miR-548ac, hsa-miR-548ad-5p, hsa-miR-548ae-3p, hsa-miR-548ae-5p, hsa-miR-548ah-3p, hsa-miR-548ah-5p, hsa-miR-548aj-3p, hsa-miR-548aj-5p,
hsa-miR-548ak, hsa-miR-548am-3p, hsa-miR-548am-5p, hsa-miR-548ao-5p, hsa-miR-548ap-3p, hsa-miR-548ap-5p, hsa-miR-548aq-3p, hsa-miR-548aq-5p, hsa-miR-548ar-5p, hsa-miR-548as-3p, hsa-miR-548as-5p, hsa-miR-548at-3p, hsa-miR-548at-5p, hsa-miR-548au-3p, hsa-miR-548au-5p, hsa-miR-548av-3p, hsa-miR-548av-5p, hsa-miR-548aw, hsa-miR-548ax, hsa-miR-548ay-3p, hsa-miR-548ay-5p, hsa-miR-548az-5p, hsa-miR-548b-5p, hsa-miR-548bb-3p, hsa-miR-548bb-5p,
hsa-miR-548c-3p, hsa-miR-548c-5p, hsa-miR-548d-3p, hsa-miR-548d-5p, hsa-miR-548e-5p, hsa-miR-548f-5p, hsa-miR-548g-3p, hsa-miR-548g-5p, hsa-miR-548h-3p, hsa-miR-548h-5p, hsa-miR-548i, hsa-miR-548j-3p, hsa-miR-548j-5p, hsa-miR-548k, hsa-miR-548l, hsa-miR-548n, hsa-miR-548o-5p, hsa-miR-548p, hsa-miR-548s, hsa-miR-548t-3p, hsa-miR-548t-5p, hsa-miR-548v, hsa-miR-548w, hsa-miR-548x-3p, hsa-miR-548x-5p,
hsa-miR-548y, hsa-miR-548z, hsa-miR-550b-2-5p, hsa-miR-550b-3p, hsa-miR-552-5p, hsa-miR-554, hsa-miR-555, hsa-miR-557, hsa-miR-5571-3p, hsa-miR-5571-5p, hsa-miR-5572, hsa-miR-5579-3p, hsa-miR-558, hsa-miR-5580-3p, hsa-miR-5580-5p, hsa-miR-5581-3p, hsa-miR-5581-5p, hsa-miR-5582-3p, hsa-miR-5582-5p, hsa-miR-5583-3p, hsa-miR-5584-3p, hsa-miR-5585-5p, hsa-miR-5586-5p, hsa-miR-5588-5p, hsa-miR-5589-3p,
hsa-miR-5589-5p, hsa-miR-559, hsa-miR-5590-3p, hsa-miR-5591-3p, hsa-miR-5591-5p, hsa-miR-561-3p, hsa-miR-567, hsa-miR-5680, hsa-miR-5681a, hsa-miR-5681b, hsa-miR-5685, hsa-miR-569, hsa-miR-5690, hsa-miR-5691, hsa-miR-5692a, hsa-miR-5692b, hsa-miR-5692c, hsa-miR-5693, hsa-miR-5694, hsa-miR-5695, hsa-miR-5696, hsa-miR-5697, hsa-miR-5698, hsa-miR-5699-5p, hsa-miR-570-3p,
hsa-miR-5700, hsa-miR-5702, hsa-miR-5703, hsa-miR-573, hsa-miR-574-3p, hsa-miR-574-5p, hsa-miR-576-3p, hsa-miR-576-5p, hsa-miR-577, hsa-miR-578, hsa-miR-5787, hsa-miR-579-3p, hsa-miR-580-3p, hsa-miR-582-5p, hsa-miR-583, hsa-miR-584-3p, hsa-miR-584-5p, hsa-miR-586, hsa-miR-587, hsa-miR-588, hsa-miR-589-3p, hsa-miR-590-3p, hsa-miR-590-5p, hsa-miR-593-3p, hsa-miR-596,
hsa-miR-599, hsa-miR-600, hsa-miR-603, hsa-miR-604, hsa-miR-605-3p, hsa-miR-605-5p, hsa-miR-606, hsa-miR-6069, hsa-miR-607, hsa-miR-6071, hsa-miR-6076, hsa-miR-6077, hsa-miR-608, hsa-miR-6081, hsa-miR-6083, hsa-miR-6086, hsa-miR-6088, hsa-miR-6089, hsa-miR-609, hsa-miR-6090, hsa-miR-612, hsa-miR-6124, hsa-miR-6126, hsa-miR-6127, hsa-miR-6128,
hsa-miR-6129, hsa-miR-613, hsa-miR-6130, hsa-miR-6131, hsa-miR-6132, hsa-miR-6133, hsa-miR-6134, hsa-miR-615-3p, hsa-miR-615-5p, hsa-miR-616-3p, hsa-miR-616-5p, hsa-miR-6165, hsa-miR-617, hsa-miR-618, hsa-miR-619-3p, hsa-miR-619-5p, hsa-miR-620, hsa-miR-621, hsa-miR-622, hsa-miR-623, hsa-miR-625-3p, hsa-miR-625-5p, hsa-miR-627-3p, hsa-miR-627-5p, hsa-miR-629-3p,
hsa-miR-629-5p, hsa-miR-631, hsa-miR-632, hsa-miR-633, hsa-miR-637, hsa-miR-643, hsa-miR-644a, hsa-miR-645, hsa-miR-647, hsa-miR-6499-3p, hsa-miR-6499-5p, hsa-miR-650, hsa-miR-6500-5p, hsa-miR-6501-3p, hsa-miR-6501-5p, hsa-miR-6502-3p, hsa-miR-6504-3p, hsa-miR-6504-5p, hsa-miR-6505-3p, hsa-miR-6506-5p, hsa-miR-6507-3p, hsa-miR-6507-5p, hsa-miR-6508-3p, hsa-miR-6509-3p, hsa-miR-651-3p,
hsa-miR-6511a-5p, hsa-miR-6512-3p, hsa-miR-6513-5p, hsa-miR-6514-3p, hsa-miR-6514-5p, hsa-miR-6515-3p, hsa-miR-6515-5p, hsa-miR-6516-3p, hsa-miR-6516-5p, hsa-miR-652-3p, hsa-miR-653-5p, hsa-miR-654-3p, hsa-miR-654-5p, hsa-miR-655-3p, hsa-miR-656-3p, hsa-miR-657, hsa-miR-658, hsa-miR-659-3p, hsa-miR-660-3p, hsa-miR-660-5p, hsa-miR-663a, hsa-miR-663b, hsa-miR-664a-3p, hsa-miR-664a-5p, hsa-miR-664b-3p,
hsa-miR-665, hsa-miR-671-5p, hsa-miR-6715b-3p, hsa-miR-6716-5p, hsa-miR-6718-5p, hsa-miR-6720-3p, hsa-miR-6720-5p, hsa-miR-6721-5p, hsa-miR-6722-3p, hsa-miR-6726-5p, hsa-miR-6727-3p, hsa-miR-6728-5p, hsa-miR-6731-5p, hsa-miR-6732-5p, hsa-miR-6733-5p, hsa-miR-6734-3p, hsa-miR-6734-5p, hsa-miR-6735-3p, hsa-miR-6735-5p, hsa-miR-6736-5p, hsa-miR-6737-3p, hsa-miR-6737-5p, hsa-miR-6738-3p, hsa-miR-6738-5p, hsa-miR-6739-3p,
hsa-miR-6739-5p, hsa-miR-6741-5p, hsa-miR-6742-3p, hsa-miR-6742-5p, hsa-miR-6743-3p, hsa-miR-6743-5p, hsa-miR-6744-3p, hsa-miR-6745, hsa-miR-6746-3p, hsa-miR-6746-5p, hsa-miR-6747-3p, hsa-miR-6747-5p, hsa-miR-6748-3p, hsa-miR-6748-5p, hsa-miR-6749-3p, hsa-miR-6749-5p, hsa-miR-675-5p, hsa-miR-6750-5p, hsa-miR-6752-5p, hsa-miR-6753-5p, hsa-miR-6754-3p, hsa-miR-6754-5p, hsa-miR-6755-3p, hsa-miR-6755-5p, hsa-miR-6756-3p,
hsa-miR-6756-5p, hsa-miR-6758-3p, hsa-miR-6758-5p, hsa-miR-6759-5p, hsa-miR-676-3p, hsa-miR-676-5p, hsa-miR-6760-5p, hsa-miR-6762-3p, hsa-miR-6763-5p, hsa-miR-6764-5p, hsa-miR-6765-3p, hsa-miR-6765-5p, hsa-miR-6766-5p, hsa-miR-6769a-3p, hsa-miR-6769a-5p, hsa-miR-6769b-5p, hsa-miR-6770-5p, hsa-miR-6771-3p, hsa-miR-6771-5p, hsa-miR-6772-3p, hsa-miR-6773-3p, hsa-miR-6776-3p, hsa-miR-6776-5p, hsa-miR-6777-3p, hsa-miR-6777-5p,
hsa-miR-6778-3p, hsa-miR-6778-5p, hsa-miR-6779-3p, hsa-miR-6779-5p, hsa-miR-6780a-3p, hsa-miR-6780a-5p, hsa-miR-6780b-3p, hsa-miR-6780b-5p, hsa-miR-6781-3p, hsa-miR-6781-5p, hsa-miR-6782-3p, hsa-miR-6782-5p, hsa-miR-6783-3p, hsa-miR-6783-5p, hsa-miR-6784-3p, hsa-miR-6785-5p, hsa-miR-6786-5p, hsa-miR-6787-5p, hsa-miR-6788-5p, hsa-miR-6789-3p, hsa-miR-6789-5p, hsa-miR-6790-5p, hsa-miR-6791-3p, hsa-miR-6792-3p, hsa-miR-6792-5p,
hsa-miR-6793-3p, hsa-miR-6794-3p, hsa-miR-6794-5p, hsa-miR-6795-3p, hsa-miR-6795-5p, hsa-miR-6796-5p, hsa-miR-6797-3p, hsa-miR-6797-5p, hsa-miR-6798-3p, hsa-miR-6798-5p, hsa-miR-6799-3p, hsa-miR-6799-5p, hsa-miR-6802-3p, hsa-miR-6803-5p, hsa-miR-6804-5p, hsa-miR-6805-3p, hsa-miR-6805-5p, hsa-miR-6806-5p, hsa-miR-6807-3p, hsa-miR-6807-5p, hsa-miR-6808-5p, hsa-miR-6809-3p, hsa-miR-6809-5p, hsa-miR-6810-5p, hsa-miR-6811-3p,
hsa-miR-6812-5p, hsa-miR-6814-3p, hsa-miR-6814-5p, hsa-miR-6815-3p, hsa-miR-6815-5p, hsa-miR-6816-3p, hsa-miR-6816-5p, hsa-miR-6817-3p, hsa-miR-6817-5p, hsa-miR-6818-3p, hsa-miR-6819-3p, hsa-miR-6819-5p, hsa-miR-6820-5p, hsa-miR-6821-3p, hsa-miR-6822-5p, hsa-miR-6824-5p, hsa-miR-6825-5p, hsa-miR-6826-3p, hsa-miR-6826-5p, hsa-miR-6827-3p, hsa-miR-6827-5p, hsa-miR-6828-3p, hsa-miR-6829-3p, hsa-miR-6829-5p, hsa-miR-6830-3p,
hsa-miR-6831-5p, hsa-miR-6832-3p, hsa-miR-6832-5p, hsa-miR-6833-3p, hsa-miR-6833-5p, hsa-miR-6834-5p, hsa-miR-6835-3p, hsa-miR-6836-3p, hsa-miR-6836-5p, hsa-miR-6837-5p, hsa-miR-6838-5p, hsa-miR-6839-3p, hsa-miR-6840-3p, hsa-miR-6841-3p, hsa-miR-6842-5p, hsa-miR-6844, hsa-miR-6845-3p, hsa-miR-6846-5p, hsa-miR-6847-3p, hsa-miR-6847-5p, hsa-miR-6848-5p, hsa-miR-6849-3p, hsa-miR-6851-5p, hsa-miR-6852-3p, hsa-miR-6852-5p,
hsa-miR-6854-3p, hsa-miR-6855-3p, hsa-miR-6855-5p, hsa-miR-6856-3p, hsa-miR-6856-5p, hsa-miR-6857-5p, hsa-miR-6859-5p, hsa-miR-6860, hsa-miR-6861-3p, hsa-miR-6862-3p, hsa-miR-6864-5p, hsa-miR-6865-5p, hsa-miR-6867-3p, hsa-miR-6867-5p, hsa-miR-6868-3p, hsa-miR-6868-5p, hsa-miR-6869-3p, hsa-miR-6870-3p, hsa-miR-6870-5p, hsa-miR-6871-3p, hsa-miR-6871-5p, hsa-miR-6872-3p, hsa-miR-6872-5p, hsa-miR-6873-3p, hsa-miR-6873-5p,
hsa-miR-6874-5p, hsa-miR-6875-3p, hsa-miR-6876-5p, hsa-miR-6877-3p, hsa-miR-6878-3p, hsa-miR-6878-5p, hsa-miR-6879-3p, hsa-miR-6879-5p, hsa-miR-6880-3p, hsa-miR-6880-5p, hsa-miR-6881-5p, hsa-miR-6882-3p, hsa-miR-6882-5p, hsa-miR-6883-5p, hsa-miR-6884-5p, hsa-miR-6885-3p, hsa-miR-6885-5p, hsa-miR-6886-3p, hsa-miR-6886-5p, hsa-miR-6887-3p, hsa-miR-6887-5p, hsa-miR-6888-3p, hsa-miR-6888-5p, hsa-miR-6889-5p, hsa-miR-6890-3p,
hsa-miR-6890-5p, hsa-miR-6891-5p, hsa-miR-6892-3p, hsa-miR-6892-5p, hsa-miR-6893-3p, hsa-miR-6893-5p, hsa-miR-6894-3p, hsa-miR-6894-5p, hsa-miR-6895-3p, hsa-miR-6895-5p, hsa-miR-7-5p, hsa-miR-7106-5p, hsa-miR-7107-5p, hsa-miR-7108-3p, hsa-miR-7108-5p, hsa-miR-7109-5p, hsa-miR-7110-3p, hsa-miR-7110-5p, hsa-miR-7111-3p, hsa-miR-7111-5p, hsa-miR-7112-5p, hsa-miR-7113-3p, hsa-miR-7113-5p, hsa-miR-7114-3p, hsa-miR-7114-5p,
hsa-miR-7150, hsa-miR-7151-3p, hsa-miR-7151-5p, hsa-miR-7152-5p, hsa-miR-7153-3p, hsa-miR-7155-5p, hsa-miR-7157-3p, hsa-miR-7157-5p, hsa-miR-7158-3p, hsa-miR-7158-5p, hsa-miR-7159-5p, hsa-miR-7160-3p, hsa-miR-7160-5p, hsa-miR-7161-3p, hsa-miR-7162-3p, hsa-miR-744-3p, hsa-miR-744-5p, hsa-miR-7515, hsa-miR-758-3p, hsa-miR-758-5p, hsa-miR-759, hsa-miR-760, hsa-miR-762, hsa-miR-764, hsa-miR-765,
hsa-miR-766-3p, hsa-miR-766-5p, hsa-miR-767-3p, hsa-miR-769-3p, hsa-miR-769-5p, hsa-miR-770-5p, hsa-miR-7702, hsa-miR-7703, hsa-miR-7704, hsa-miR-7843-5p, hsa-miR-7845-5p, hsa-miR-7847-3p, hsa-miR-7849-3p, hsa-miR-7851-3p, hsa-miR-7853-5p, hsa-miR-7854-3p, hsa-miR-7856-5p, hsa-miR-7974, hsa-miR-7975, hsa-miR-7977, hsa-miR-7978, hsa-miR-8052, hsa-miR-8054, hsa-miR-8055, hsa-miR-8058,
hsa-miR-8059, hsa-miR-8060, hsa-miR-8061, hsa-miR-8063, hsa-miR-8064, hsa-miR-8065, hsa-miR-8071, hsa-miR-8072, hsa-miR-8073, hsa-miR-8074, hsa-miR-8075, hsa-miR-8076, hsa-miR-8079, hsa-miR-8080, hsa-miR-8081, hsa-miR-8082, hsa-miR-8083, hsa-miR-8084, hsa-miR-8085, hsa-miR-8086, hsa-miR-8089, hsa-miR-8485, hsa-miR-873-5p, hsa-miR-874-3p, hsa-miR-875-3p,
hsa-miR-875-5p, hsa-miR-876-3p, hsa-miR-877-3p, hsa-miR-877-5p, hsa-miR-885-3p, hsa-miR-887-5p, hsa-miR-889-3p, hsa-miR-889-5p, hsa-miR-890, hsa-miR-891a-3p, hsa-miR-9-3p, hsa-miR-9-5p, hsa-miR-920, hsa-miR-922, hsa-miR-92a-1-5p, hsa-miR-92a-2-5p, hsa-miR-92a-3p, hsa-miR-92b-3p, hsa-miR-93-3p, hsa-miR-93-5p, hsa-miR-933, hsa-miR-934, hsa-miR-935, hsa-miR-936, hsa-miR-937-5p,
hsa-miR-938, hsa-miR-939-3p, hsa-miR-939-5p, hsa-miR-940, hsa-miR-942-5p, hsa-miR-944, hsa-miR-95-3p, hsa-miR-95-5p, hsa-miR-96-3p, hsa-miR-96-5p, hsa-miR-98-3p, hsa-miR-98-5p, hsa-miR-99a-5p
